# plagl2

Organism: Homo sapiens
Source: Harmonizome dataset GeneRIF Biological Term Annotations
Set type: biological term
Association: gene-biological term associations from literature-supported statements describing functions of genes
Measurement: association by literature curation

pleiomorphic adenoma gene-like 2. Pleiomorphic adenoma gene-like 2 is a zinc-finger protein that recognizes DNA and/or RNA. [provided by RefSeq, Jul 2008] (NCBI Entrez Gene Database, 5326)

Genes (9):
- CBFB (core-binding factor subunit beta)
- KAT5 (lysine acetyltransferase 5)
- MED15 (mediator complex subunit 15)
- MYH11 (myosin heavy chain 11)
- NCF2 (neutrophil cytosolic factor 2)
- PLAG1 (PLAG1 zinc finger)
- PLAGL2 (PLAG1 like zinc finger 2)
- RCHY1 (ring finger and CHY zinc finger domain containing 1)
- UBE2I (ubiquitin conjugating enzyme E2 I)
